# U-50488H

Organism: Homo sapiens
Source: DSigDB
Evidence: PubChem bioassay activity

Targets (3):
- CYP2D6 (cytochrome P450 family 2 subfamily D member 6 (gene/pseudogene)): Potency 2.5119 uM
- CYP3A4 (cytochrome P450 family 3 subfamily A member 4): Potency 12.5893 uM
- OPRK1 (opioid receptor kappa 1): EC50 0.207 uM; EC50 0.5 uM
